Organism: Mus musculus
Source: miEAA, miRTarBase mature

microRNAs (2):
mmu-miR-181a-5p, mmu-miR-664-3p

microRNA set: Rgs4
